# ribosomal large subunit biogenesis

Organism: Aspergillus nidulans FGSC A4
Source: Gene Ontology annotations
Aspect: biological process
Evidence codes: IBA biological aspect of ancestor; IEA electronic annotation

A cellular process that results in the biosynthesis of constituent macromolecules, assembly, and arrangement of constituent parts of a large ribosomal subunit; includes transport to the sites of protein synthesis.

Genes annotated directly: involved in, IEA (11):
- ANIA_00133 (DEAH-box ATP-dependent RNA helicase PRP43)
- ANIA_00806 (WD repeat protein)
- ANIA_01215 (RNA-binding GTPase)
- ANIA_05871 (25S rRNA (adenine645-N1)-methyltransferase)
- ANIA_06612 (ribosome biosynthesis protein MAK16)
- ANIA_08073 (rRNA (cytosine-C5-)-methyltransferase NOP2)
- ANIA_10721 (RNA methylation protein TRM112)
- erb1 (ribosome biogenesis protein ERB1)
- has1 (ATP-dependent RNA helicase HAS1)
- nop7 (mRNA-binding ribosome synthesis protein NOP7)
- tif6

Genes annotated directly: involved in, IBA (4):
ANIA_00074, ANIA_02980, ANIA_05702, ANIA_06629

Genes annotated directly: involved in, IBA; IEA (10):
- ANIA_00844 (SDA1 family protein)
- ANIA_00946 (mRNA-binding ribosome synthesis protein NOC2)
- ANIA_01875 (putative C2H2 finger domain protein)
- ANIA_04560 (ATPase-activating ribosome biosynthesis protein)
- ANIA_05865 (putative GTPase NOG1)
- ANIA_06902 (ribosome assembly factor MRT4)
- ANIA_08491 (ribosome biosynthesis protein NIP7)
- loc1 (protein loc1)
- nop16
- ytm1

Further genes annotated to more specific terms (38):
- ANIA_04232 (Brix domain-containing protein)
- ANIA_06310 (AAA family ATPase midasin)
- ANIA_06822 (rRNA-processing protein LAS1)
- ANIA_10055 (ribosome biogenesis protein BRX1)
- ANIA_00757 (tRNA (cytosine-C5-)-methyltransferase)
- ANIA_04708 (putative GTPase MTG1)
- ANIA_02079 (pre-rRNA-processing TSR2 family protein)
- nsa2
- rpl37
- ANIA_10943 (ribosome biogenesis protein NOP53)
- ANIA_08834 (rRNA-binding ribosome biosynthesis protein RPF1)
- ANIA_00237 (NPA1/URB1 family protein)
- ANIA_02263 (ribosome biogenesis GTPase LSG1)
- grc3 (polynucleotide 5'-hydroxyl-kinase)
- ANIA_05520 (60S ribosomal protein eL8)
- ANIA_02147 (protein rrp5)
- spb1 (rRNA methyltransferase spb1)
- rpL3 (ribosomal 60S subunit protein L3)
- ANIA_08247 (rRNA-processing protein RRP15)
- mrh4 (ATP-dependent RNA helicase)
- ANIA_02693 (uncharacterized protein)
- ANIA_00637 (putative ATP-dependent RNA helicase DBP6)
- ANIA_04471 (putative 60S ribosome biogenesis protein Mak11)
- ANIA_07107 (60S ribosomal uL30 domain-containing protein)
- nop12 (rRNA-processing protein NOP12)
- dbp7 (putative ATP-dependent RNA helicase)
- mak5 (putative ATP-dependent RNA helicase mak5)
- ANIA_10200 (rRNA-binding ribosome biosynthesis protein RPF2)
- dbp9 (ATP-dependent DNA/RNA helicase)
- ANIA_10058 (WD40 repeat domain-containing protein)
- ANIA_02734 (60S ribosomal protein uL10)
- drs1 (putative ATP-dependent RNA helicase DRS1)
- ANIA_01013 (ribosomal 60S subunit protein L5)
- rai1
- ANIA_01228 (60S ribosomal uL29 domain-containing protein)
- ANIA_10940 (uncharacterized protein)
- spb4 (putative ATP-dependent RNA helicase spb4)
- dbp10

Identifier: GO:0042273
Synonyms: ribosomal large subunit biogenesis and assembly
Parent terms: is a ribonucleoprotein complex biogenesis; part of ribosome biogenesis
Child terms with annotated genes: ribosomal large subunit assembly (20); maturation of LSU-rRNA (38)
